# primary ciliary dyskinesia 37

Organism: Xenopus laevis
Source: Alliance of Genome Resources disease annotations
Evidence codes: IEA electronic annotation

A primary ciliary dyskinesia that has material basis in homozygous mutation in the DNAH1 gene on chromosome 3p21.

Associated genes (1):
- dnah1.L (dynein axonemal heavy chain 1 L homeolog): implicated via orthology, IEA based on DNAH1 (Hsa)

Identifier: DOID:0080266
Parent terms: is a primary ciliary dyskinesia
